Organism: Caenorhabditis elegans
Source: WormEnrichr library GO Biological Process 2018
Set type: genes annotated to a Gene Ontology biological process

Genes (26):
apr-1, dsh-2, efl-1, hda-1, let-413, let-418, lin-35, lin-36, lin-37, lin-53, mes-1, mig-14, mig-5, mom-1, mom-2, mom-4, mom-5, pha-1, rab-8, smg-2, smg-5, smg-6, src-1, sup-37, ubc-18,
umps-1

Gene set: embryonic organ morphogenesis (GO:0048562)
